Organism: Homo sapiens
Source: DSigDB
Evidence: text mining of abstracts

Genes named with it (9):
- KSR1 (kinase suppressor of ras 1): PMID 21957121, 21970627, 20472721, 21568753, 21237506, 21286332
- BBS9 (Bardet-Biedl syndrome 9): PMID 24563021, 20363088, 24424300, 21930275, 24342508, 24140450
- CD4 (CD4 molecule): PMID 24875455, 20739682, 22205380, 22331489, 22987284
- INS (insulin): PMID 21375132, 20159253, 21354503, 21354503, 22987284
- SUMF2 (sulfatase modifying factor 2): PMID 20493570, 20158605, 23336334, 23935310, 21061061, 23924880
- SNRPB (small nuclear ribonucleoprotein polypeptides B and B1): PMID 23570238, 23726012, 21167641, 20555211, 22459958, 22279924
- DHFR (dihydrofolate reductase): PMID 22106219, 24689431, 20845390, 24522126, 24135609
- EMD (emerin): PMID 20005022, 21459663, 21351294, 20817447, 24666935, 24535685
- EMP1 (epithelial membrane protein 1): PMID 21256795, 24522126, 24294268, 24063887, 20197475, 20532549

Compound: sulfamethoxazole
